Set: GOBP_METANEPHRIC_COLLECTING_DUCT_DEVELOPMENT
Species: Homo sapiens
Database: MSigDB 2026.2.Hs, GO biological process
Description: metanephric collecting duct development
Exact source: GO:0072205

Members (8):
AQP2, CALB1, PAX2, PAX8, PKD1, PTCH1, SHH, WNT7B
